# Dropped beats - heart

Organism: Homo sapiens
Source: Enrichr library DisGeNET
Set type: genes associated with a disease
Resource: https://www.disgenet.org

Genes (42):
CACNA1S, CACNA2D1, CAVIN1, CDH23, CNBP, DSC2, DSG2, DSP, FH, GABRA3, GYG1, ISCU, JPH2, KCNA5, KCND3, KCNH2, KCNJ18, KCNJ2, KCNQ1, KIF1B, MAX, MDH2, MEN1, MYL2, MYL3,
MYL4, NAA10, PKP2, PRKAG2, RET, SCN5A, SCN9A, SDHA, SDHAF2, SDHB, SDHC, SDHD, SLC25A20, TMEM127, TMEM43, TP53, VHL
